Organism: Mus musculus
Source: Mouse Genome Informatics, Mammalian Phenotype annotations of single-gene genotypes

Genes whose perturbation gives this phenotype (2):
- Clcnkb (chloride channel, voltage-sensitive Kb): Clcnkb<em1Haca>/Clcnkb<em1Haca> PMID:27421685
- Vegfa (vascular endothelial growth factor A): Vegfa<tm1Pec>/Vegfa<tm1Pec> PMID:12039984

Phenotype: abnormal kidney efferent arteriole morphology
any structural anomaly of the blood vessels that convey blood from the glomerulocapillary network to the capillary bed of the proximal convoluted tubule
Identifier: MP:0011313
Synonyms: abnormal renal efferent arteriole morphology
Parent terms: is a abnormal renal corpuscle morphology; is a abnormal kidney arterial blood vessel morphology
